Organism: Mus musculus
Source: miEAA, miRTarBase mature

microRNAs (2):
mmu-miR-362-3p, mmu-miR-329-3p

microRNA set: Parn
